Disease: Temple syndrome due to paternal 14q32.2 hypomethylation
Species: Homo sapiens
Database: Orphanet rare diseases and associated genes
Identifier: ORPHA:254531
Parent terms: is a Temple syndrome

Associated genes (3):
- MEG3 (maternally expressed 3): role in the phenotype, PMID:18176563 PMID:24801763
- DLK1 (delta like non-canonical Notch ligand 1): role in the phenotype, PMID:18176563
- RTL1 (retrotransposon Gag like 1): role in the phenotype, PMID:18176563
